Organism: Homo sapiens
Source: Enrichr library Rare Diseases AutoRIF ARCHS4 Predictions
Set type: genes associated with a disease
Resource: https://amp.pharm.mssm.edu/geneshot/

Genes (200):
ABCD1, ABR, ADAR, AGPAT3, AKT1, AMDHD2, ANAPC2, ANXA11, ANXA5, AP1B1, AP5B1, AP5Z1, APH1A, ARAP1, ARHGAP31, ARHGEF11, ARHGEF2, ASAH1, BCL3, C1QC, CABLES1, CCR5, CDK2, CHMP4B, CHST11,
CIC, CLASRP, CLCN7, CMTR1, CSK, CTDSP1, CTSA, CTSD, CTSZ, CYP27A1, CYTH1, DCT, DENND4B, DHX58, DNM2, DOT1L, DPP7, EHBP1L1, ELF4, ELL, EMILIN2, EML3, EXOC3, FAM53B, FBRS,
FCGRT, FLII, FMN1, FOSL2, FURIN, GAA, GAK, GBP2, GNAI2, GNS, GPAT4, GPNMB, GPR137B, GPR143, GRAMD1A, GRAMD4, GRINA, GRK2, GRN, HELZ2, HEXA, HMG20B, HS1BP3, HTT, ICAM1,
IGF2R, IL10RA, ISY1-RAB43, ITPKB, KCNAB2, KDM5C, KHNYN, KLF13, LAMP1, LAPTM5, LENG8, LGALS9, LILRB2, LILRB4, MAN2B1, MAN2C1, MAP3K11, MAPKAPK2, MED15, MFSD12, MGAT1, MINK1, MITF, MLANA, MLLT6,
MOGS, MSC, MYO9B, NAGLU, NFKB1, NFKB2, NINJ1, NOP9, NPL, NPLOC4, NUCB1, OCA2, OGFR, P2RX7, PACSIN2, PARP10, PIK3R5, PIM3, PLEKHM2, PLEKHO2, PLOD3, PMEL, PNPLA6, PPARD, PPP1R12C,
PPP1R9B, PPP6R1, PRKCD, PSAP, PTPN1, RAB35, RAB5C, RAPGEF1, RELB, REXO1, RNF19B, SBF1, SBNO2, SDF4, SEPTIN9, SH3BP1, SIGLEC1, SIRPA, SLC15A3, SLC16A6, SLC24A5, SLC38A10, SLC45A2, SNX1, SOX10,
SQOR, ST3GAL4, ST6GALNAC2, STAT2, STAT5A, STAT6, STK40, SUN2, SUPT6H, TAOK2, TAP1, TBC1D16, TBC1D2B, TCIRG1, TEKTIP1, TEP1, TGFB1, TGOLN2, TICAM1, TLN1, TMBIM1, TMEM127, TMEM259, TNFRSF14, TNFRSF1B,
TNIP1, TNS3, TOM1, TPCN1, TPP1, TRAF1, TRAPPC10, TRIM25, TRPM1, TTYH3, TYK2, TYMP, TYR, TYRP1, UAP1L1, UNC93B1, UPF1, USF2, USP19, WDR81, WDTC1, ZC3H12A, ZDHHC5, ZFYVE26, ZSWIM8

Set: Hypomelanosis of Ito
